Gene list: presumptive forebrain
Species: Danio rerio
Database: FishEnrichr library Anatomy GeneRIF
Set type: genes linked to the term through PubMed papers that mention both

Genes (19):
- wls (Wnt ligand secretion mediator)
- 192346
- six3b (SIX homeobox 3b)
- sfrp1a (secreted frizzled-related protein 1a)
- nr2e1 (nuclear receptor subfamily 2, group E, member 1)
- dbx1b (developing brain homeobox 1b)
- foxp2 (forkhead box P2)
- olig2 (oligodendrocyte lineage transcription factor 2)
- rax (retina and anterior neural fold homeobox)
- cdo1 (cysteine dioxygenase, type I)
- igf1 (insulin like growth factor 1)
- anos1a (anosmin 1a)
- otpb (orthopedia homeobox b)
- nr2e3 (nuclear receptor subfamily 2, group E, member 3)
- pcdh19 (protocadherin 19)
- cyp26b1 (cytochrome P450 family 26 subfamily B member 1)
- lmo4b (LIM domain only 4b)
- bmp2b (bone morphogenetic protein 2b)
- zic1 (zic family member 1 (odd-paired homolog, Drosophila))
